# toll-like receptor 8 signaling pathway

Organism: Homo sapiens
Source: Gene Ontology annotations
Aspect: biological process
Evidence codes: IDA direct assay; IEA electronic annotation

The series of molecular signals initiated by a ligand binding to the endolysosomal toll-like receptor 8.

Genes annotated directly (3):
- MYD88 (MYD88 innate immune signal transduction adaptor): involved in, IDA PMID:33718825
- TLR7 (toll like receptor 7): involved in, IEA
- TLR8 (toll like receptor 8): involved in, IDA PMID:12032557; IDA PMID:24942581; IDA PMID:33718825

Identifier: GO:0034158
Synonyms: TLR8 signaling pathway; toll-like receptor 8 signalling pathway
Parent terms: is a endolysosomal toll-like receptor signaling pathway
